Gene-disease associations from all sources, text mining included, DisGeNET
Organism: Homo sapiens
Each line gives the genes, then the name.

COL2A1 -> Splayed epiphyses
CSF3 -> Splenic Infarction
TNF -> Splenic Infection
GH1, GHRH, LEP, SOCS3 -> Splenic atrophy
MAP2K1 -> Splenic diffuse red pulp small B-cell lymphoma
SCD -> Splenic sequestration
GPT -> Splenic varices
PAX8, CXCR4, RN7SL263P -> Splenosis
ESR1, SPEN, RFX3, KIF3A, PIFO -> Split ends
GLI2, HOXD@ -> Split foot, bilateral
BHLHA9 -> Split-Hand-Foot Malformation With Long Bone Deficiency 1
DLX5, DLX6, BHLHA9 -> Split-Hand-Foot Malformation With Sensorineural Hearing Loss
NKX3-2 -> Spondylo-Megaepiphyseal-Metaphyseal Dysplasia
SLC39A13 -> Spondylocheirodysplasia, Ehlers-Danlos Syndrome-Like
NRAS -> Spondylocostal Dysostosis with Anal Atresia and Urogenital Anomalies
PAPSS2 -> Spondylodysplasia And Premature Pubarche
ACP5, GH1 -> Spondyloenchondrodysplasia
SLC39A13 -> Spondyloepimetaphyseal Dysplasia With Abnormal Dentition
B3GALT6, EXOC6B, KIF22, SEMA3A -> Spondyloepimetaphyseal Dysplasia With Joint Laxity
ACAN -> Spondyloepimetaphyseal Dysplasia, Aggrecan Type
MATN3 -> Spondyloepimetaphyseal Dysplasia, Matrilin-3 Related
MMP13 -> Spondyloepimetaphyseal Dysplasia, Missouri Type
PAPSS2 -> Spondyloepimetaphyseal Dysplasia, Pakistani Type
DDRGK1, COL2A1 -> Spondyloepimetaphyseal Dysplasia, Shohat Type
BGN, IARS2 -> Spondyloepimetaphyseal Dysplasia, X-Linked
KIF22, NIN -> Spondyloepimetaphyseal dysplasia with multiple dislocations
NANS, TRIM14 -> Spondyloepimetaphyseal dysplasia, Genevieve type
TONSL -> Spondyloepimetaphyseal dysplasia, sponastrime type
ACAN -> Spondyloepiphyseal Dysplasia, Kimberley Type
CHST3, PANK1, PANK2 -> Spondyloepiphyseal dysplasia, Omani type
CAPN1, PIEZO2 -> Spondylolisthesis at L5-S1
PCYT1A, SLC51A -> Spondylometaphyseal Dysplasia with Cone-Rod Dystrophy
TRIP11, GAL, IFT20 -> Spondylometaphyseal dysplasia with dentinogenesis imperfecta
FN1, COL2A1 -> Spondylometaphyseal dysplasia, 'corner fracture' type
COL2A1 -> Spondylometaphyseal dysplasia, Algerian type
TRPV4 -> Spondylometaphyseal dysplasia, Kozlowski type
CFAP410, NEK1 -> Spondylometaphyseal dysplasia, axial
XYLT2 -> Spondyloocular Syndrome, Autosomal Recessive
COL2A1, SEMA3A -> Spondyloperipheral dysplasia short ulna
CDH1, CDKN2A, H3P10 -> Spongiotic dermatitis
